Phenotype: Elevated urinary mevalonate lactone level
Species: Homo sapiens
Database: Human Phenotype Ontology gene annotations
Description: The amount of mevalonate lactone in the urine, normalized for urine concentration, is above the upper limit of normal.
Identifier: HP:6000675
Parent terms: is a Abnormal urine metabolite level

Genes with this phenotype in their diseases (1):
- FDFT1 (farnesyl-diphosphate farnesyltransferase 1): squalene synthase deficiency (OMIM:618156, 2/2)
